Organism: Homo sapiens
Source: GenCC gene-disease validity submissions

Genes (1):
- LINS1 (lines homolog 1): strong (autosomal recessive, Labcorp Genetics (formerly Invitae)) PMID:21937992 PMID:23773660; strong (autosomal recessive, G2P) PMID:21937992; strong (autosomal recessive, PanelApp Australia) PMID:28181389 PMID:31922598

Disease: intellectual developmental disorder, autosomal recessive 27
Identifier: MONDO:0013702
